# multifocal hepatic necrosis

Organism: Mus musculus (genes given as human orthologs)
Source: Harmonizome dataset MPO Gene-Phenotype Associations
Set type: phenotype
Association: gene-phenotype associations from phenotyping studies of knockout mice
Measurement: association by various assays depending on phenotype

morphological changes resulting from multiple localized areas of pathological death of liver tissue; usually due to irreversible damage (Mammalian Phenotype Ontology, MP_0001655)

Genes (10):
- AGA (aspartylglucosaminidase)
- CCR2 (C-C motif chemokine receptor 2)
- CLCA2 (chloride channel accessory 2)
- FOXP3 (forkhead box P3)
- IKZF1 (IKAROS family zinc finger 1)
- IL22 (interleukin 22)
- SPTB (spectrin beta, erythrocytic)
- STAT1 (signal transducer and activator of transcription 1)
- TGFB1 (transforming growth factor beta 1)
- UNC93B1 (unc-93B1 regulator of TLR signaling)

Link: http://www.informatics.jax.org/searches/Phat.cgi?id=MP:0001655
